Organism: Danio rerio
Source: Alliance of Genome Resources disease annotations
Evidence codes: IEA electronic annotation

Associated genes (1):
- popdc3 (popeye domain cAMP effector 3): implicated via orthology, IEA based on POPDC3 (Hsa)

Disease: autosomal recessive limb-girdle muscular dystrophy type 26
An autosomal recessive limb-girdle muscular dystrophy characterized by adult-onset weakness that primarily affects the proximal muscles of the lower limbs that has material basis in homozygous mutation in the POPDC3 gene on chromosome 6q21.
Identifier: DOID:0061131
Synonyms: autosomal recessive limb-girdle muscular dystrophy-26; LGMDR26
Parent terms: is a autosomal recessive limb-girdle muscular dystrophy
